Disease: malignant peripheral nerve sheath tumor
Species: Saccharomyces cerevisiae S288C
Database: Alliance of Genome Resources disease annotations
Identifier: DOID:5940
Synonyms: malignant neoplasm of the peripheral nerve sheath; malignant peripheral nerve sheath tumors
Parent terms: is a peripheral nerve sheath neoplasm; is a peripheral nerve schwannoma
Evidence codes: IEA electronic annotation

Associated genes (2):
- RPH1 (Rph1p): implicated via orthology, IEA based on KDM4B (Hsa)
- GIS1 (histone demethylase GIS1): implicated via orthology, IEA based on KDM4B (Hsa)
